Gene list: SCLC21H
Species: Homo sapiens
Database: Harmonizome dataset CCLE Cell Line Gene Mutation Profiles
Description: disease: carcinoma, small cell (Cell Line Ontology, CLO_0008972)
Set type: cell line
Association: gene-cell line associations by mutation of gene in cell line
Measurement: gene mutation by hybrid capture sequencing

Genes (117):
TEC PKN2 LTK TNFAIP3 NAV3 BTG1 NEK3 LRRK2 TMEM123 PAX3 YES1 AAK1 ITGB4 RB1 FBN2 FN1 BRCA1 GLYAT NPR1 CAMKV TRIM67 ADAM17 NCOA3 PLK2 GRB7
HECW1 AURKC TTK ETV1 NR1H2 STK31 UNC79 RXRA EDN1 CDK11B MMP2 CTBP2 HIF1A PMS1 CTNNA2 MAP2K3 KAT6A TRIM33 MAP3K1 FMN2 PKHD1 GHR TRIM42 ADAMTSL3 APC
RPS6KA6 MECOM CD160 PRKDC HNF1A CEP43 KLK7 GUCY2C OBSCN TTN MAP3K14 MAMDC4 ABI1 ILK IRAK3 CLTCL1 LRP2 MCM3AP-AS1 TNIK TP63 PALB2 PRDM16 CHD1 HERC2 MAP2K1
RPS6KL1 GPR141 GRIA3 EPHA6 VEGFC MTUS2 GCNT2 NCAM1 DYRK1A TP53 HNRNPH1 VRK1 DNAH8 ADAM29 PIK3C2G TTBK1 ROBO1 TAL2 NPM1 BMP4 LAMA1 MSH3 NFIA ADAM28 RECQL4
MAML3 TAF1L PRKG1 MAF NRK MAML2 CERT1 ADAM22 PTPRT PRRX1 STAC2 EGF BUB1 SUZ12 CNTN6 HSP90B1 FLI1
